neuropeptide binding
Danio rerio, Gene Ontology annotations

Interacting selectively and non-covalently and stoichiometrically with neuropeptides, peptides with direct synaptic effects (peptide neurotransmitters) or indirect modulatory effects on the nervous system (peptide neuromodulators).

Identifier: GO:0042923
Parent terms: is a peptide binding
Aspect: molecular function
Evidence codes: IBA biological aspect of ancestor; IDA direct assay; IPI physical interaction

Genes annotated directly (4):
- npy2r (neuropeptide Y receptor Y2): enables, IPI with pyya PMID:16257457; IPI with npy PMID:16257457
- npy2rl (neuropeptide Y receptor Y2, like): enables, IDA PMID:21855645
- npy8ar (neuropeptide Y receptor Y8a): enables, IDA PMID:23508731
- oprl1 (opiate receptor-like 1): enables, IDA PMID:21773621

Genes annotated directly: enables, IBA (12):
- cmklr2 (chemerin chemokine-like receptor 2)
- mchr1a (melanin-concentrating hormone receptor 1a)
- mchr1b (melanin-concentrating hormone receptor 1b)
- mchr2a (melanin concentrating hormone receptor 2a)
- mchr2b (melanin concentrating hormone receptor 2b)
- npbwr2a
- npbwr2b (neuropeptides B/W receptor 2b)
- oprd1a (opioid receptor, delta 1a)
- oprm1 (opioid receptor, mu 1)
- si:dkey-42l23.2 (si:dkey-42l23.2)
- sstr2a (somatostatin receptor 2a)
- sstr3a (somatostatin receptor 3a)
